Hypoplastic nasal septum
Homo sapiens, Human Phenotype Ontology gene annotations

Underdevelopment of the nasal septum.

Identifier: HP:0005104
Synonyms: Decreased size of nasal septum; Decreased size of septum of nose; Hypoplasia of septum of nose; Small nasal septum; Small septum of nose
Parent terms: is a Aplasia/Hypoplasia of the nasal septum

Genes with this phenotype in their diseases (3):
- FLNB (filamin B): Boomerang dysplasia (OMIM:112310)
- NOG (noggin): multiple synostoses syndrome 1 (OMIM:186500)
- PTCH1 (patched 1): holoprosencephaly 7 (OMIM:610828, 1/4)
